# iron chaperone activity

Organism: Schizosaccharomyces pombe
Source: Gene Ontology annotations
Aspect: molecular function
Evidence codes: IBA biological aspect of ancestor; ISS sequence or structural similarity

Directly binding to and delivering iron ions to a target protein.

Genes annotated directly (2):
- dph3 (diphthamide biosynthesis protein Dph3): enables, ISS
- fxn1 (frataxin): enables, IBA

Identifier: GO:0034986
Synonyms: iron carrier activity
Parent terms: is a metallochaperone activity
